# Clear cell renal cell carcinoma pathways

Organism: Homo sapiens
Source: Harmonizome dataset WikiPathways Pathways 2024
Set type: pathway
Association: protein-pathway associations from curated pathways
Measurement: association by literature curation

Genes (85):
- ACACA (acetyl-CoA carboxylase alpha)
- ACACB (acetyl-CoA carboxylase beta)
- ACLY (ATP citrate lyase)
- AKT1 (AKT serine/threonine kinase 1)
- AKT1S1 (AKT1 substrate 1)
- ALDOA (aldolase, fructose-bisphosphate A)
- ALDOB (aldolase, fructose-bisphosphate B)
- ALDOC (aldolase, fructose-bisphosphate C)
- ARNT (aryl hydrocarbon receptor nuclear translocator)
- BAP1 (BRCA1 associated deubiquitinase 1)
- BHLHE41 (basic helix-loop-helix family member e41)
- CAMK1 (calcium/calmodulin dependent protein kinase I)
- CDH13 (cadherin 13)
- CEP290 (centrosomal protein 290)
- CREBBP (CREB binding lysine acetyltransferase)
- DEPTOR (DEP domain containing MTOR interacting protein)
- EFCAB3 (EF-hand calcium binding domain 3)
- EGFR (epidermal growth factor receptor)
- ENO1 (enolase 1)
- ENO2 (enolase 2)
- ENO3 (enolase 3)
- ENPP3 (ectonucleotide pyrophosphatase/phosphodiesterase 3)
- EP300 (EP300 lysine acetyltransferase)
- FASN (fatty acid synthase)
- FLT1 (fms related receptor tyrosine kinase 1)
- GAPDH (glyceraldehyde-3-phosphate dehydrogenase)
- GPI (glucose-6-phosphate isomerase)
- GRB10 (growth factor receptor bound protein 10)
- HIF1A (hypoxia inducible factor 1 subunit alpha)
- HK1 (hexokinase 1)
- HK2 (hexokinase 2)
- HK3 (hexokinase 3)
- KCNJ2 (potassium inwardly rectifying channel subfamily J member 2)
- KDM5C (lysine demethylase 5C)
- KDR (kinase insert domain receptor)
- KSR1 (kinase suppressor of ras 1)
- LDHA (lactate dehydrogenase A)
- LDHB (lactate dehydrogenase B)
- LDHC (lactate dehydrogenase C)
- LDHD (lactate dehydrogenase D)
- MDH1 (malate dehydrogenase 1)
- ME1 (malic enzyme 1)
- MLST8 (MTOR associated protein MLST8)
- MTOR (mechanistic target of rapamycin kinase)
- PBRM1 (polybromo 1)
- PDGFB (platelet derived growth factor subunit B)
- PDGFRA (platelet derived growth factor receptor alpha)
- PDGFRB (platelet derived growth factor receptor beta)
- PFKL (phosphofructokinase, liver type)
- PFKM (phosphofructokinase, muscle)
- PFKP (phosphofructokinase, platelet)
- PGBD5 (piggyBac transposable element derived 5)
- PGK1 (phosphoglycerate kinase 1)
- PGK2 (phosphoglycerate kinase 2)
- PGM1 (phosphoglucomutase 1)
- PGM2 (phosphoglucomutase 2)
- PHGDH (phosphoglycerate dehydrogenase)
- PKLR (pyruvate kinase L/R)
- PKM (pyruvate kinase M1/2)
- PLOD2 (procollagen-lysine,2-oxoglutarate 5-dioxygenase 2)
- PSAT1 (phosphoserine aminotransferase 1)
- PSPH (phosphoserine phosphatase)
- PTEN (phosphatase and tensin homolog)
- RAPGEF5 (Rap guanine nucleotide exchange factor 5)
- RHEB (Ras homolog, mTORC1 binding)
- RPTOR (regulatory associated protein of MTOR complex 1)
- SDS (serine dehydratase)
- SDSL (serine dehydratase like)
- SETD2 (SET domain containing 2, histone lysine methyltransferase)
- SHMT1 (serine hydroxymethyltransferase 1)
- SHMT2 (serine hydroxymethyltransferase 2)
- SLC2A1 (solute carrier family 2 member 1)
- SQSTM1 (sequestosome 1)
- SSPN (sarcospan)
- STAT3 (signal transducer and activator of transcription 3)
- TGFB1 (transforming growth factor beta 1)
- TGFB2 (transforming growth factor beta 2)
- TGFB3 (transforming growth factor beta 3)
- TOX2 (TOX high mobility group box family member 2)
- TPI1 (triosephosphate isomerase 1)
- TSC1 (TSC complex subunit 1)
- TSC2 (TSC complex subunit 2)
- VEGFA (vascular endothelial growth factor A)
- VHL (von Hippel-Lindau tumor suppressor)
- ZEB1 (zinc finger E-box binding homeobox 1)

Link: https://www.wikipathways.org/pathways/WP4018.html
